Organism: Homo sapiens
Source: Harmonizome dataset GeneRIF Biological Term Annotations
Set type: biological term
Association: gene-biological term associations from literature-supported statements describing functions of genes
Measurement: association by literature curation

Genes (68):
ANG, APEX1, BAX, C1QBP, CD24, CDA, DEFB103B, DGCR8, DICER1, DIS3, DROSHA, EIF2AK2, ELAVL1, ERN1, ERN2, EXOSC1, EXOSC10, EXOSC2, EXOSC3, EXOSC4, EXOSC5, EXOSC6, EXOSC7, EXOSC8, EXOSC9,
G3BP1, GSPT1, HSD17B10, IFNB1, IQGAP1, MAZ, OAS1, OAS3, PARN, PI4KA, PNPT1, POP1, POP5, PRORP, PRPF8, RNASE1, RNASE2, RNASE2CP, RNASE3, RNASE7, RNASE8, RNASEH1, RNASEH2A, RNASEH2B, RNASEH2C,
RNASEK, RNASEL, RNASET2, RNH1, RPP14, RPP40, RSAD2, RYR3, S100A7, SAMHD1, SOD2, SP1, STAT3, TLR3, TP53, TRMT10C, ZC3H12A, ZFP36

Set: rnase
